Organism: Mus musculus
Source: Enrichr library MGI Mammalian Phenotype 2017
Set type: genes associated with a phenotype

Genes (42):
- Amer1 (APC membrane recruitment 1)
- Ccn2 (cellular communication network factor 2)
- Cdkn1c (cyclin dependent kinase inhibitor 1C)
- Col2a1 (collagen, type II, alpha 1)
- Csf1r (colony stimulating factor 1 receptor)
- Fgf18 (fibroblast growth factor 18)
- Fgfr3 (fibroblast growth factor receptor 3)
- Flnb (filamin, beta)
- Foxc1 (forkhead box C1)
- Gdf5 (growth differentiation factor 5)
- Ghr (growth hormone receptor)
- Gja1 (gap junction protein, alpha 1)
- Hells (helicase, lymphoid specific)
- Hoxd13 (homeobox D13)
- Igf1 (insulin-like growth factor 1)
- Ihh (Indian hedgehog)
- Inpp5e (inositol polyphosphate-5-phosphatase E)
- Intu (inturned planar cell polarity protein)
- Kdm6b (KDM1 lysine (K)-specific demethylase 6B)
- Lasp1 (LIM and SH3 protein 1)
- Mmp14 (matrix metallopeptidase 14 (membrane-inserted))
- Nfix (nuclear factor I/X)
- Nipbl (NIPBL cohesin loading factor)
- Npr3 (natriuretic peptide receptor 3)
- Pax8 (paired box 8)
- Pds5a (PDS5 cohesin associated factor A)
- Pkdcc (protein kinase domain containing, cytoplasmic)
- Ccn3 (cellular communication network factor 3)
- Prickle1 (prickle planar cell polarity protein 1)
- Pkd1 (polycystin 1, transient receptor potential channel interacting)
- Ror2 (receptor tyrosine kinase-like orphan receptor 2)
- Runx2 (runt related transcription factor 2)
- Sfrp2 (secreted frizzled-related protein 2)
- Slc26a2 (solute carrier family 26 (sulfate transporter), member 2)
- Sp3 (trans-acting transcription factor 3)
- Tbx15 (T-box 15)
- Thra (thyroid hormone receptor alpha)
- Tmem119 (transmembrane protein 119)
- Trps1 (transcriptional repressor GATA binding 1)
- Tshr (thyroid stimulating hormone receptor)
- Twsg1 (twisted gastrulation BMP signaling modulator 1)
- Zeb1 (zinc finger E-box binding homeobox 1)

Set: MP:0003419 delayed endochondral bone ossification
